Bolwig's organ morphogenesis (GO:0001746)
Drosophila melanogaster, FlyEnrichr library GO Biological Process GeneRIF Predicted zscore

Set type: genes predicted for the term from their co-expression with genes already linked to it

Genes (124):
18w, ab, Act5C, alphaTub84B, Ance, ara, ato, B-H1, B-H2, bou, bowl, br, Cad96Ca, Cad99C, CBP, ci, Cirl, ck, crb, CtBP, dac, Dad, dally, Delta, Dlish,
Dll, dlp, dpp, drl, drm, ds, E(spl)m8-HLH, ec, ed, Egfr, emc, en, Eph, esn, exd, eya, eyg, Fas3, fj, fng, fra, ft, fw, fz2, Gfat1,
GILT1, gl, Gli, GNBP3, grh, gukh, hbs, heph, hh, Hsp27, hth, ihog, Inx2, Inx3, jing, kkv, klar, knk, Lac, lbl, Lrt, magu, mav, mirr, modSP,
mth, N, nkd, noc, Nrg, Nrx-IV, numb, ogre, pk, PKD, PlexB, pon, Psi, psq, ptc, Ptp10D, pyd, qsm, Rm62, rn, robo2, rols, rst, rump, salm,
salr, sano, sas, sdk, Sema2b, Ser, shf, shg, sinu, sn, so, ss, stan, tkv, tnc, Toll-7, Tollo, trn, uif, vari, wg, wnd, Wnt5, zip
